Gene list: Arginine biosynthesis
Species: Saccharomyces cerevisiae
Database: YeastEnrichr library KEGG 2019
Set type: genes taking part in a curated pathway

Genes (17):
- AAT1 (aspartate transaminase AAT1)
- AAT2 (aspartate transaminase AAT2)
- ALT1 (alanine transaminase ALT1)
- ALT2 (alanine transaminase ALT2)
- ARG1 (argininosuccinate synthase)
- ARG2 (acetyl-CoA:L-glutamate N-acetyltransferase)
- ARG3 (ornithine carbamoyltransferase)
- ARG4 (argininosuccinate lyase ARG4)
- ARG5
- ARG7 (glutamate N-acetyltransferase)
- ARG8 (acetylornithine transaminase)
- CAR1 (arginase)
- DUR1
- GDH1 (glutamate dehydrogenase (NADP(+)) GDH1)
- GDH2 (glutamate dehydrogenase (NAD(+)))
- GDH3 (glutamate dehydrogenase (NADP(+)) GDH3)
- GLN1 (glutamate--ammonia ligase)
